Familial steroid-resistant nephrotic syndrome with adrenal insufficiency ORPHA:506334
Homo sapiens, Enrichr library Orphanet Augmented 2021

Set type: genes associated with a disease
Resource: http://www.orphadata.org/

Genes (101):
TMEM254, CANX, OVOL1, SDC1, SH3PXD2B, PLEKHA7, C1orf210, SEMA3C, SLC35F6, APLP2, ALCAM, GPR39, HACD2, RBBP9, GJB2, SLC41A2, CYFIP1, PLD2, AP1G1, CDH3, CRB3, MYOF, RIPK4, SEC23B, PIGO,
SLC49A4, ENTPD7, SLC11A2, CTNND1, CDH1, SLC31A1, TGIF1, RAB25, EHF, NECTIN4, SDC4, F2RL1, MAL2, PIP4K2C, SPINT1, SCARB2, KIAA1671, TM9SF1, RHPN2, TMED2, DUSP16, SOWAHC, CDS1, LAD1, BAIAP2L1,
DSP, RAPH1, CLDN7, CELSR1, MPZL1, TMED10, SACK1H, PRSS8, S100A14, ALDH3A2, CLDN1, UBTD2, PRSS22, GRHL2, DDR1, SEPTIN10, PSEN1, CLDN4, SLC39A9, SOWAHB, CLDN23, ESRP2, SH3BP4, CHP1, PERP,
POR, MACROH2A2, ESRP1, GNS, PTGFRN, TUFT1, TM9SF2, EPHB2, CTTNBP2NL, UGDH, CASK, FAF2, CGN, SERINC5, TMEM51, SGPL1, SCNN1A, LAPTM4A, MYO5B, LGMN, NHSL3, ST14, SNX33, TWF1, TMBIM6,
GPR107
